Organism: Homo sapiens
Source: Enrichr library Azimuth Cell Types 2021
Set type: marker genes of a cell type
Resource: https://azimuth.hubmapconsortium.org/

Genes (10):
- ADGRE2 (adhesion G protein-coupled receptor E2)
- AIF1 (allograft inflammatory factor 1)
- BACH1 (BTB domain and CNC homolog 1)
- COTL1 (coactosin like F-actin binding protein 1)
- FCN1 (ficolin 1)
- FGR (FGR proto-oncogene, Src family tyrosine kinase)
- LILRA2 (leukocyte immunoglobulin like receptor A2)
- LILRB2 (leukocyte immunoglobulin like receptor B2)
- MFNG (MFNG O-fucosylpeptide 3-beta-N-acetylglucosaminyltransferase)
- TRABD (TraB domain containing)

Set: Intermediate Monocyte CL0002393
